microRNA set: GO0006915 apoptotic process
Species: Homo sapiens
Database: miEAA, miRWalk GO mature

microRNAs (283):
hsa-miR-193b-3p, hsa-miR-93-3p, hsa-miR-92a-1-5p, hsa-miR-590-5p, hsa-miR-30c-5p, hsa-let-7d, hsa-miR-20a-5p, hsa-miR-1287-5p, hsa-miR-519c-3p, hsa-miR-320c, hsa-miR-150-5p, hsa-miR-197-3p, hsa-miR-1301-3p, hsa-miR-106b-3p, hsa-miR-483-5p, hsa-let-7i, hsa-miR-191-5p, hsa-miR-101-5p, hsa-miR-450a-1-3p, hsa-miR-9-5p, hsa-miR-1225-3p, hsa-miR-195-5p, hsa-miR-181b-5p, hsa-let-7g-3p, hsa-miR-200c-3p,
hsa-miR-362-3p, hsa-miR-15b-5p, hsa-miR-769-5p, hsa-miR-877-3p, hsa-miR-1307-3p, hsa-miR-193a-3p, hsa-miR-3157-5p, hsa-miR-148b-3p, hsa-miR-30e-3p, hsa-miR-185-3p, hsa-miR-190a-5p, hsa-miR-223-3p, hsa-miR-135b-5p, hsa-miR-27b-3p, hsa-miR-146b-5p, hsa-miR-184, hsa-miR-331-3p, hsa-miR-34c-5p, hsa-miR-34a-3p, hsa-miR-876-3p, hsa-miR-130a-3p, hsa-miR-1229-3p, hsa-miR-205-5p, hsa-miR-302c-3p, hsa-mir-877,
hsa-miR-130b-3p, hsa-miR-133a-3p, hsa-miR-217-5p, hsa-mir-106b, hsa-miR-34a-5p, hsa-miR-148a-3p, hsa-miR-1-3p, hsa-miR-106a-5p, hsa-miR-149-5p, hsa-miR-483-3p, hsa-miR-17-5p, hsa-miR-30a-5p, hsa-miR-221-3p, hsa-miR-519a-3p, hsa-miR-19a-3p, hsa-miR-29c-3p, hsa-miR-650, hsa-miR-1226-3p, hsa-miR-612, hsa-miR-7-5p, hsa-miR-671-5p, hsa-miR-451a, hsa-miR-181a-5p, hsa-let-7d-5p, hsa-miR-27a-3p,
hsa-miR-199a-3p, hsa-miR-200b-3p, hsa-miR-16-5p, hsa-miR-877-5p, hsa-let-7g, hsa-miR-149-3p, hsa-miR-32-5p, hsa-miR-361-3p, hsa-miR-203a-3p, hsa-miR-19b-3p, hsa-miR-210-3p, hsa-miR-516a-3p, hsa-miR-18a-3p, hsa-miR-625-5p, hsa-miR-96-5p, hsa-miR-520h, hsa-miR-361-5p, hsa-miR-296-5p, hsa-miR-215-5p, hsa-miR-324-3p, hsa-miR-448, hsa-miR-324-5p, hsa-miR-18b-5p, hsa-miR-374a-5p, hsa-miR-194-5p,
hsa-miR-377-3p, hsa-miR-130b-5p, hsa-miR-136-5p, hsa-miR-491-5p, hsa-miR-103a-3p, hsa-miR-346, hsa-miR-144-3p, hsa-miR-138-5p, hsa-miR-29b-3p, hsa-miR-1236-3p, hsa-miR-214-3p, hsa-miR-576-5p, hsa-miR-31-5p, hsa-miR-98-5p, hsa-miR-92a-3p, hsa-miR-99b-3p, hsa-miR-155-5p, hsa-let-7b-5p, hsa-miR-1914-5p, hsa-miR-505-3p, hsa-let-7f-2-3p, hsa-miR-766-3p, hsa-miR-126-3p, hsa-let-7c-5p, hsa-miR-128-3p,
hsa-miR-330-5p, hsa-miR-373-3p, hsa-miR-33a-5p, hsa-miR-129-5p, hsa-miR-340-5p, hsa-miR-181c-5p, hsa-miR-106b-5p, hsa-miR-192-5p, hsa-miR-24-3p, hsa-miR-516a-5p, hsa-miR-1296-5p, hsa-miR-186-5p, hsa-miR-185-5p, hsa-miR-4284, hsa-miR-30b-5p, hsa-miR-200a-3p, hsa-miR-484, hsa-miR-505-5p, hsa-miR-302d-3p, hsa-miR-605-5p, hsa-miR-652-3p, hsa-miR-429, hsa-miR-342-5p, hsa-miR-425-5p, hsa-miR-125b-5p,
hsa-miR-100-5p, hsa-miR-218-5p, hsa-miR-769-3p, hsa-miR-29a-3p, hsa-miR-132-3p, hsa-miR-708-5p, hsa-miR-320b, hsa-miR-423-3p, hsa-miR-335-5p, hsa-miR-17-3p, hsa-miR-183-5p, hsa-miR-30a-3p, hsa-miR-140-3p, hsa-miR-107, hsa-miR-424-5p, hsa-miR-196b-5p, hsa-miR-206, hsa-miR-935, hsa-miR-519d-3p, hsa-miR-219a-5p, hsa-miR-151a-3p, hsa-miR-30c-2-3p, hsa-miR-34b-5p, hsa-miR-143-3p, hsa-miR-142-3p,
hsa-miR-296-3p, hsa-miR-137-3p, hsa-miR-380-5p, hsa-miR-375-3p, hsa-mir-106a, hsa-miR-146a-5p, hsa-miR-101-3p, hsa-miR-582-5p, hsa-miR-196a-5p, hsa-miR-124-3p, hsa-miR-518a-5p, hsa-miR-21-5p, hsa-miR-760, hsa-miR-15a-5p, hsa-miR-181d-5p, hsa-miR-23a-3p, hsa-miR-125a-5p, hsa-miR-454-3p, hsa-miR-153-3p, hsa-miR-1180-3p, hsa-miR-133b, hsa-miR-145-5p, hsa-let-7c, hsa-let-7e-5p, hsa-miR-10a-5p,
hsa-miR-122-5p, hsa-miR-302b-3p, hsa-miR-615-3p, hsa-miR-499a-5p, hsa-miR-320a-3p, hsa-miR-339-5p, hsa-miR-148b-5p, hsa-miR-542-3p, hsa-miR-3605-3p, hsa-miR-342-3p, hsa-miR-378a-5p, hsa-miR-20b-5p, hsa-miR-28-5p, hsa-miR-3187-3p, hsa-miR-224-5p, hsa-miR-26b-5p, hsa-miR-26a-5p, hsa-miR-1226-5p, hsa-miR-140-5p, hsa-miR-330-3p, hsa-miR-608, hsa-miR-378a-3p, hsa-let-7a-5p, hsa-miR-135a-5p, hsa-miR-590-3p,
hsa-miR-1303, hsa-let-7i-5p, hsa-miR-1260b, hsa-miR-494-3p, hsa-miR-892b, hsa-mir-491, hsa-miR-34b-3p, hsa-miR-940, hsa-miR-10b-5p, hsa-miR-744-5p, hsa-miR-92b-3p, hsa-miR-449a, hsa-miR-18a-5p, hsa-miR-423-5p, hsa-miR-562, hsa-miR-941, hsa-miR-663a, hsa-miR-24-2-5p, hsa-miR-512-3p, hsa-miR-421, hsa-miR-512-5p, hsa-miR-3679-3p, hsa-miR-22-3p, hsa-miR-503-5p, hsa-miR-532-3p,
hsa-miR-25-3p, hsa-miR-30d-5p, hsa-miR-154-5p, hsa-miR-374b-5p, hsa-miR-23b-3p, hsa-miR-212-3p, hsa-miR-365a-3p, hsa-miR-504-5p, hsa-miR-1227-3p, hsa-miR-455-3p, hsa-miR-630, hsa-miR-500a-3p, hsa-miR-19b-1-5p, hsa-let-7g-5p, hsa-miR-485-5p, hsa-miR-661, hsa-miR-141-3p, hsa-miR-216a-5p, hsa-miR-302a-3p, hsa-miR-30e-5p, hsa-miR-222-3p, hsa-miR-328-3p, hsa-miR-548b-3p, hsa-miR-93-5p, hsa-miR-182-5p,
hsa-miR-99a-5p, hsa-miR-372-3p, hsa-miR-409-3p, hsa-miR-1285-3p, hsa-miR-204-5p, hsa-let-7e, hsa-miR-584-5p, hsa-let-7f-5p
